Phenotype: resistance to hydroxyurea (part 1 of 2)
Species: Schizosaccharomyces pombe
Database: PomBase single-locus phenotype annotations
Description: An increased chemical resistance phenotype observed in the vegetative growth phase of the life cycle in which cells grow in the presence of a higher concentration of hydroxyurea than normal.
Identifier: FYPO:0002578
Synonyms: resistance to HU; resistance to hydroxyurea during vegetative growth; resistant to hydroxyurea
Parent terms: is a increased resistance to chemical during vegetative growth

Genes whose perturbation gives this phenotype (498):
- SPOM_SPBC9B6.11C: SPBC9B6.11cdelta (deletion, cell growth assay) PMID:37787768
- SPOM_SPBC1271.05C: SPBC1271.05cdelta (deletion, cell growth assay) PMID:37787768
- cid1: cid1+ (wild_type, Overexpression, cell growth assay) PMID:10036242
- ski2: ski2delta (deletion, cell growth assay) PMID:37787768
- cmc2: cmc1delta (deletion, cell growth assay) PMID:37787768
- coa5: coa5delta (deletion, cell growth assay) PMID:37787768
- pdb1 (pyruvate dehydrogenase e1 component beta subunit Pdb1): pdb1delta (deletion, cell growth assay) PMID:34984977
- nab2: nab2delta (deletion, cell growth assay) PMID:37787768
- SPOM_SPNCRNA.382: SPNCRNA.382+ (wild_type, Overexpression, cell growth assay) PMID:34984977
- sec6102: ssh1delta (deletion, cell growth assay) PMID:37787768
- SPOM_SPAC212.01C: SPAC212.01cdelta (deletion, cell growth assay) PMID:37787768
- ncs1: ncs1delta (deletion, cell growth assay) PMID:37787768
- srk1: srk1delta (deletion, cell growth assay) PMID:37787768
- npr2: npr2delta (deletion, cell growth assay) PMID:37787768
- SPOM_SPAC24H6.10C: aro4delta (deletion, cell growth assay) PMID:37787768
- rbd4: rbd4delta (deletion, cell growth assay) PMID:37787768
- gcn20: gcn20delta (deletion, cell growth assay) PMID:37787768
- rec15: rec15delta (deletion, cell growth assay) PMID:37787768
- SPOM_SPBP4H10.16C: SPBP4H10.16cdelta (deletion, cell growth assay) PMID:37787768
- SPOM_SPNCRNA.400: SPNCRNA.400+ (wild_type, Overexpression, cell growth assay) PMID:34984977
- cpn1: cpn1delta (deletion, cell growth assay) PMID:37787768
- ubi5: ubi5delta (deletion, cell growth assay) PMID:37787768
- rpl1702: rpl1702delta (deletion, cell growth assay) PMID:37787768
- pof9: pof9delta (deletion, cell growth assay) PMID:37787768
- the4: the4delta (deletion, cell growth assay) PMID:37787768
- rps1801: rps1801delta (deletion, cell growth assay) PMID:37787768
- SPOM_SPCC320.03: rgt1delta (deletion, cell growth assay) PMID:34984977
- hut1: hut1delta (deletion, cell growth assay) PMID:37787768
- zip2: zip2delta (deletion, cell growth assay) PMID:37787768
- SPOM_SPAC22F8.03C: SPAC22F8.03cdelta (deletion, cell growth assay) PMID:37787768
- cph1: cph1delta (deletion, cell growth assay) PMID:37787768
- SPOM_SPCC63.06: wdr89delta (deletion, cell growth assay) PMID:34984977; wdr89delta (deletion, cell growth assay) PMID:37787768
- ies2: ies2delta (deletion, cell growth assay) PMID:37787768
- SPOM_SPAC7D4.08: SPAC7D4.08delta (deletion, cell growth assay) PMID:37787768
- rec12: rec12delta (deletion, cell growth assay) PMID:37787768
- rdl1: rdl1delta (deletion, cell growth assay) PMID:37787768
- SPOM_SPAC1F7.11C: SPAC1F7.11cdelta (deletion, cell growth assay) PMID:37787768
- pac3: pac3delta (deletion, cell growth assay) PMID:37787768
- rpl302: rpl302delta (deletion, cell growth assay) PMID:37787768
- phx1: phx1delta (deletion, cell growth assay) PMID:37787768
- tri1: tri1delta (deletion, cell growth assay) PMID:37787768
- are1: are1delta (deletion, cell growth assay) PMID:37787768
- isn1 (IMP 5'-nucleotidase): isn1delta (deletion, cell growth assay) PMID:37787768
- tlc4: tlc4delta (deletion, cell growth assay) PMID:37787768
- dcn1: dcn1delta (deletion, cell growth assay) PMID:37787768
- rpl26: rpl26delta (deletion, cell growth assay) PMID:37787768
- SPOM_SPNCRNA.389: SPNCRNA.389+ (wild_type, Overexpression, cell growth assay) PMID:34984977
- wdr21: wdr21delta (deletion, cell growth assay) PMID:37787768
- SPOM_SPNCRNA.941: SPNCRNA.941(145-922) (partial_nucleotide_deletion, Overexpression, cell growth assay) PMID:34984977
- SPOM_SPAC18G6.13: eas1delta (deletion, cell growth assay) PMID:37787768
- dug1: dug1delta (deletion, cell growth assay) PMID:37787768
- omt3: omt3+ (wild_type, Overexpression, cell growth assay) PMID:34984977
- spt2 (histone H3-H4 chaperone Spt2): spt2delta (deletion, cell growth assay) PMID:37787768
- SPOM_SPAC212.02: SPAC212.02delta (deletion, cell growth assay) PMID:37787768
- SPOM_SPBC28E12.02: SPBC28E12.02delta (deletion, cell growth assay) PMID:37787768
- pka1: pka1delta (deletion, cell growth assay) PMID:37787768
- nab3: nab3delta (deletion, cell growth assay) PMID:37787768
- puc1: puc1delta (deletion, cell growth assay) PMID:37787768
- cam2: cam2delta (deletion, cell growth assay) PMID:37787768
- dlc1: dlc1delta (deletion, cell growth assay) PMID:37787768
- atg101: atg101delta (deletion, cell growth assay) PMID:37787768
- rps1701: rps1701delta (deletion, cell growth assay) PMID:37787768
- SPOM_SPAC23C4.09C: SPAC23C4.09cdelta (deletion, cell growth assay) PMID:37787768
- dus1: dus1delta (deletion, cell growth assay) PMID:37787768
- rga3 (Rho-type GTPase-activating protein Rga3): rga3delta (deletion, cell growth assay) PMID:37787768
- hmt2: hmt2delta (deletion, cell growth assay) PMID:37787768
- tho7: tho7delta (deletion, cell growth assay) PMID:37787768
- tsf1: tsf1delta (deletion, cell growth assay) PMID:37787768
- SPOM_SPNCRNA.808 (ncRNA): SPNCRNA.808((-7)-150) (partial_nucleotide_deletion, Overexpression, cell growth assay) PMID:34984977; SPNCRNA.808+ (wild_type, Overexpression, cell growth assay) PMID:34984977
- yaf9: yaf9delta (deletion, cell growth assay) PMID:37787768
- hot15: hot15delta (deletion, cell growth assay) PMID:37787768
- scp1: scp1delta (deletion, cell growth assay) PMID:37787768
- gmf1: gmf1delta (deletion, cell growth assay) PMID:37787768
- arv1: arv1delta (deletion, cell growth assay) PMID:37787768
- cox18: cox18delta (deletion, cell growth assay) PMID:37787768
- swc3: swc3delta (deletion, cell growth assay) PMID:37787768
- ynd1: ynd1delta (deletion, cell growth assay) PMID:37787768
- tim13: tim13delta (deletion, cell growth assay) PMID:37787768
- nep1: nep1delta (deletion, cell growth assay) PMID:37787768
- SPOM_SPBPB7E8.01: SPBPB7E8.01delta (deletion, cell growth assay) PMID:37787768
- msc1: msc1delta (deletion, cell growth assay) PMID:37787768
- cox6: cox6delta (deletion, cell growth assay) PMID:37787768
- htb1: htb1-D50N (amino_acid_mutation, Not assayed or wild type, cell growth assay) PMID:38718864; htb1-G52C (amino_acid_mutation, Not assayed or wild type, cell growth assay) PMID:40402811; htb1-Q46E (amino_acid_mutation, Not assayed or wild type, cell growth assay) PMID:38718864; 4 more
- mas5: mas5delta (deletion, cell growth assay) PMID:37787768
- SPOM_SPCC1739.01: SPCC1739.01delta (deletion, cell growth assay) PMID:37787768
- SPOM_SPAC22A12.14C: SPAC22A12.14cdelta (deletion, cell growth assay) PMID:37787768
- mug191: mug191delta (deletion, cell growth assay) PMID:37787768
- pub1: pub1delta (deletion, cell growth assay) PMID:37787768
- got1: got1delta (deletion, cell growth assay) PMID:37787768
- cid12 (poly(A) polymerase Cid12): cid12delta (deletion, cell growth assay) PMID:37787768
- SPOM_SPNCRNA.1651: SPNCRNA.1651((-9)-95) (partial_nucleotide_deletion, Overexpression, cell growth assay) PMID:34984977
- ips1: ips1delta (deletion, cell growth assay) PMID:37787768
- isp7: isp7delta (deletion, cell growth assay) PMID:37787768
- SPOM_SPNCRNA.974: SPNCRNA.974+ (wild_type, Overexpression, cell growth assay) PMID:34984977
- edc1: edc1delta (deletion, cell growth assay) PMID:27168121
- SPOM_SPCC1259.16: SPCC1259.16delta (deletion, cell growth assay) PMID:37787768; SPCC1259.16delta (deletion, cell growth assay) PMID:25552606
- cdb4: cdb4delta (deletion, cell growth assay) PMID:37787768
- pds5: pds5delta (deletion, cell growth assay) PMID:11861765
- rlc1: rlc1delta (deletion, cell growth assay) PMID:37787768
- nrk1: nrk1delta (deletion, cell growth assay) PMID:37787768
- dsd1: dsd1delta (deletion, cell growth assay) PMID:37787768
- coa1: coa1delta (deletion, cell growth assay) PMID:37787768
- SPOM_SPBPB2B2.14C: SPBPB2B2.14cdelta (deletion, cell growth assay) PMID:37787768
- tyw1: tyw1delta (deletion, cell growth assay) PMID:34984977
- SPOM_SPAC26H5.07C: SPAC26H5.07cdelta (deletion, cell growth assay) PMID:37787768
- rpl3002: rpl3002delta (deletion, cell growth assay) PMID:37787768
- lsk1: lsk1delta (deletion, cell growth assay) PMID:37787768
- sin1: sin1delta (deletion, cell growth assay) PMID:37787768
- cyc3 (cytochrome c heme lyase): cyc3delta (deletion, cell growth assay) PMID:37787768
- ldb1: ldb1delta (deletion, cell growth assay) PMID:37787768
- dlp1: dlp1delta (deletion, cell growth assay) PMID:37787768
- ntp1: ntp1delta (deletion, cell growth assay) PMID:37787768
- SPOM_SPBC19G7.18C: mrx17delta (deletion, cell growth assay) PMID:37787768
- atp20: atp20delta (deletion, cell growth assay) PMID:37787768
- lys3: lys3delta (deletion, cell growth assay) PMID:37787768
- yox1: yox1delta (deletion, cell growth assay) PMID:37787768
- SPOM_SPBC24C6.09C: SPBC24C6.09cdelta (deletion, cell growth assay) PMID:37787768
- fmo1: fmo1delta (deletion, cell growth assay) PMID:37787768
- gdh2 (NAD-dependent glutamate dehydrogenase Gdh2): gdh2delta (deletion, cell growth assay) PMID:37787768
- rpl4301: rpl4301delta (deletion, cell growth assay) PMID:37787768
- spt6: spt6delta (deletion, cell growth assay) PMID:37787768
- SPOM_SPAC607.02C: SPAC607.02cdelta (deletion, cell growth assay) PMID:37787768
- dpb4 (DNA polymerase epsilon subunit Dpb4): dpb4delta (deletion, cell growth assay) PMID:37787768
- gyp3 (GTPase-activating protein Gyp3): gyp3delta (deletion, cell growth assay) PMID:37787768
- pvg3: pvg3delta (deletion, cell growth assay) PMID:37787768
- zds1: zds1delta (deletion, cell growth assay) PMID:37787768
- bem46: bem46delta (deletion, cell growth assay) PMID:34984977
- SPOM_SPNCRNA.175: SPNCRNA.175+ (wild_type, Overexpression, cell growth assay) PMID:34984977
- mep33: mep33delta (deletion, cell growth assay) PMID:37787768
- oca2: oca2delta (deletion, cell growth assay) PMID:37787768
- pet117: pet117delta (deletion, cell growth assay) PMID:25552606
- SPOM_SPCC24B10.18: SPCC24B10.18delta (deletion, cell growth assay) PMID:37787768
- dsc4: dsc4delta (deletion, cell growth assay) PMID:37787768
- car2: car2delta (deletion, cell growth assay) PMID:37787768
- grt1: grt1delta (deletion, cell growth assay) PMID:37787768
- rps801: rps801delta (deletion, cell growth assay) PMID:37787768
- npg1: npg1delta (deletion, cell growth assay) PMID:37787768
- dca7: dca7delta (deletion, cell growth assay) PMID:37787768
- asf1 (histone H3-H4 chaperone Asf1): asf1-33 (amino_acid_mutation, Not assayed or wild type, cell growth assay) PMID:22291963
- cis4: cis4delta (deletion, cell growth assay) PMID:37787768
- nde1: nde1delta (deletion, cell growth assay) PMID:37787768
- knh2: knh2delta (deletion, cell growth assay) PMID:37787768
- SPOM_SPCC126.11C: SPCC126.11cdelta (deletion, cell growth assay) PMID:37787768
- mtg1: mtg1delta (deletion, cell growth assay) PMID:34984977; mtg1delta (deletion, cell growth assay) PMID:37787768
- ilv6 (acetolactate synthase regulatory subunit Ilv6): ilv6delta (deletion, cell growth assay) PMID:37787768
- frp1: frp1delta (deletion, cell growth assay) PMID:37787768
- ste24: ste24delta (deletion, cell growth assay) PMID:37787768
- SPOM_SPNCRNA.1097: SPNCRNA.1097+ (wild_type, Overexpression, cell growth assay) PMID:34984977
- SPOM_SPBC405.02C: SPBC405.02cdelta (deletion, cell growth assay) PMID:37787768
- suc22: suc22+ (wild_type, Overexpression, cell growth assay) PMID:10036242; suc22+ (wild_type, Overexpression, cell growth assay) PMID:32541066
- ccq1: ccq1delta (deletion, cell growth assay) PMID:37787768
- coa6: coa6delta (deletion, cell growth assay) PMID:37787768
- gpc1: gpc1delta (deletion, cell growth assay) PMID:37787768
- ght4 (hexose transporter Ght4): ght4delta (deletion, cell growth assay) PMID:37787768
- pfd2: pfd2delta (deletion, cell growth assay) PMID:37787768
- cbf11: cbf11delta (deletion, cell growth assay) PMID:38482739
- SPOM_SPBC215.11C: SPBC215.11cdelta (deletion, cell growth assay) PMID:37787768
- vps68: vps68delta (deletion, cell growth assay) PMID:37787768
- mic60: mic60delta (deletion, cell growth assay) PMID:37787768
- SPOM_SPBC660.17C (uncharacterized protein): SPBC660.17cdelta (deletion, cell growth assay) PMID:37787768
- rei1: rei1delta (deletion, cell growth assay) PMID:37787768
- SPOM_SPAPB8E5.08: SPAPB8E5.08delta (deletion, cell growth assay) PMID:37787768
- hal4: hal4delta (deletion, cell growth assay) PMID:37787768
- gmh3: gmh3delta (deletion, cell growth assay) PMID:37787768
- SPOM_SPAC11D3.02C: SPAC11D3.02cdelta (deletion, cell growth assay) PMID:37787768
- sol1: sol1delta (deletion, cell growth assay) PMID:37787768
- ght3: ght3delta (deletion, cell growth assay) PMID:37787768
- pdi2: pdi2delta (deletion, cell growth assay) PMID:37787768
- atg1: atg1delta (deletion, cell growth assay) PMID:37787768
- SPOM_SPBC21C3.15C: SPBC21C3.15cdelta (deletion, cell growth assay) PMID:37787768
- cbp8: cbp8delta (deletion, cell growth assay) PMID:37787768
- tht1: tht1delta (deletion, cell growth assay) PMID:37787768
- SPOM_SPAC2F3.07C: SPAC2F3.07cdelta (deletion, cell growth assay) PMID:37787768
- ade9: ade9delta (deletion, cell growth assay) PMID:37787768
- lsg1: lsg1delta (deletion, cell growth assay) PMID:37787768
- vsl1: vsl1delta (deletion, cell growth assay) PMID:37787768
- glt1: glt1delta (deletion, cell growth assay) PMID:37787768
- SPOM_SPAC10F6.14C: SPAC10F6.14cdelta (deletion, cell growth assay) PMID:34984977
- SPOM_SPCC550.08: SPCC550.08delta (deletion, cell growth assay) PMID:37787768
- moc3: moc3delta (deletion, cell growth assay) PMID:37787768
- SPOM_SPBC713.07C: SPBC713.07cdelta (deletion, cell growth assay) PMID:37787768
- SPOM_SPBC1711.09C: SPBC1711.09cdelta (deletion, cell growth assay) PMID:37787768
- ham1: ham1delta (deletion, cell growth assay) PMID:37787768
- SPOM_SPNCRNA.745: SPNCRNA.745+ (wild_type, Overexpression, cell growth assay) PMID:34984977
- hsr1: hsr1delta (deletion, cell growth assay) PMID:37787768
- reb1: reb1delta (deletion, cell growth assay) PMID:34984977; reb1delta (deletion, cell growth assay) PMID:37787768
- SPOM_SPNCRNA.1073: SPNCRNA.1073+ (wild_type, Overexpression, cell growth assay) PMID:34984977
- SPOM_SPAC3F10.12C: SPAC3F10.12cdelta (deletion, cell growth assay) PMID:37787768
- rpl1001: rpl1001delta (deletion, cell growth assay) PMID:37787768
- cbs2: cbs2delta (deletion, cell growth assay) PMID:37787768
- shy1: shy1delta (deletion, cell growth assay) PMID:37787768
- pho84: pho84delta (deletion, cell growth assay) PMID:37787768
- tip41: tip41delta (deletion, cell growth assay) PMID:37787768; tip41delta (deletion, cell growth assay) PMID:25552606
- mbf1: mbf1delta (deletion, cell growth assay) PMID:37787768
- pvg5: pvg5delta (deletion, cell growth assay) PMID:37787768
- ofd2: ofd2delta (deletion, cell growth assay) PMID:37787768
- gpa2: gpa2delta (deletion, cell growth assay) PMID:37787768
- cox20: cox20delta (deletion, cell growth assay) PMID:25552606; cox20delta (deletion, cell growth assay) PMID:37787768
- cap1: cap1delta (deletion, cell growth assay) PMID:37787768
- SPOM_SPNCRNA.965: SPNCRNA.965+ (wild_type, Overexpression, cell growth assay) PMID:34984977
- pth1: pth1delta (deletion, cell growth assay) PMID:37787768
- hpt1: hpt1delta (deletion, cell growth assay) PMID:37787768
- iec3: iec3delta (deletion, cell growth assay) PMID:37787768
- SPOM_SPNCRNA.1361: SPNCRNA.1361+ (wild_type, Overexpression, cell growth assay) PMID:34984977
- phb1: phb1delta (deletion, cell growth assay) PMID:37787768
- nup37: nup37delta (deletion, cell growth assay) PMID:37787768
- SPOM_SPAC7D4.12C: SPAC7D4.12cdelta (deletion, cell growth assay) PMID:37787768
- pkl1: pkl1delta (deletion, cell growth assay) PMID:37787768
- osm1: osm1delta (deletion, cell growth assay) PMID:37787768
- gga21: gga21delta (deletion, cell growth assay) PMID:37787768
- dal81: dal81delta (deletion, cell growth assay) PMID:37787768
- fap2: fap2delta (deletion, cell growth assay) PMID:37787768
- rpl39: rpl39delta (deletion, cell growth assay) PMID:37787768
- lsb5: lsb5delta (deletion, cell growth assay) PMID:37787768
- mug113: mug113delta (deletion, cell growth assay) PMID:37787768
- coa3: coa3delta (deletion, cell growth assay) PMID:25552606
- SPOM_SPAP11E10.01: SPAP11E10.01delta (deletion, cell growth assay) PMID:37787768
- SPOM_SPNCRNA.401: SPNCRNA.401+ (wild_type, Overexpression, cell growth assay) PMID:34984977
- rps002: rps002delta (deletion, cell growth assay) PMID:37787768
- SPOM_SPNCRNA.1064: SPNCRNA.1064+ (wild_type, Overexpression, cell growth assay) PMID:34984977
- nro1: nro1delta (deletion, cell growth assay) PMID:37787768
- sla1: sla1delta (deletion, cell growth assay) PMID:37787768
- SPOM_SPAC29E6.07 (uncharacterized protein): SPAC29E6.07delta (deletion, cell growth assay) PMID:37787768
- rpp203: rpp203delta (deletion, cell growth assay) PMID:37787768
- ymc1: ymc1delta (deletion, cell growth assay) PMID:37787768
- iwr1: iwr1delta (deletion, cell growth assay) PMID:37787768
- SPOM_SPBC56F2.05C: SPBC56F2.05cdelta (deletion, cell growth assay) PMID:37787768
- ubi1: ubi1delta (deletion, cell growth assay) PMID:37787768
- fsv1: fsv1delta (deletion, cell growth assay) PMID:37787768
- mrz1: mrz1delta (deletion, cell growth assay) PMID:37787768
- lon1: lon1delta (deletion, cell growth assay) PMID:37787768
- mis20: mis20delta (deletion, cell growth assay) PMID:37787768
- ubc13: ubc13delta (deletion, cell growth assay) PMID:37787768
- lcl3: lcl3delta (deletion, cell growth assay) PMID:37787768
- pam17: pam17delta (deletion, cell growth assay) PMID:37787768
- pmc1: pmc1delta (deletion, cell growth assay) PMID:37787768
- SPOM_SPNCRNA.1088: SPNCRNA.1088+ (wild_type, Overexpression, cell growth assay) PMID:34984977
- vps20: vps20delta (deletion, cell growth assay) PMID:37787768
- nap2: nap2delta (deletion, cell growth assay) PMID:37787768
- rpl2001: rpl2001delta (deletion, cell growth assay) PMID:37787768
- SPOM_SPBC16G5.07C: sto1delta (deletion, cell growth assay) PMID:37787768
- mrpl39: mrpl39delta (deletion, cell growth assay) PMID:34984977; mrpl39delta (deletion, cell growth assay) PMID:37787768
- pls1: pls1delta (deletion, cell growth assay) PMID:37787768
- yme2: yme2delta (deletion, cell growth assay) PMID:37787768
- fma2: fma2delta (deletion, cell growth assay) PMID:37787768
- coa4: coa4delta (deletion, cell growth assay) PMID:37787768
- SPOM_SPAC7D4.05: SPAC7D4.05delta (deletion, cell growth assay) PMID:37787768
- pvg1: pvg1delta (deletion, cell growth assay) PMID:37787768
